# nucleobase-containing small molecule catabolic process

Organism: Homo sapiens
Source: Gene Ontology annotations
Aspect: biological process
Evidence codes: IDA direct assay; IEA electronic annotation

The chemical reactions and pathways resulting in the breakdown of a nucleobase-containing small molecule: a nucleobase, a nucleoside, or a nucleotide.

Genes annotated directly (2):
- ENTPD7 (ectonucleoside triphosphate diphosphohydrolase 7): involved in, IDA PMID:11278936; IEA
- ENTPD4 (ectonucleoside triphosphate diphosphohydrolase 4): involved in, IDA PMID:10858452; IEA

Further genes annotated to more specific terms (13):
- PNP (purine nucleoside phosphorylase)
- MAPDA (N6-Methyl-AMP deaminase)
- UPB1 (beta-ureidopropionase 1)
- CDA (cytidine deaminase)
- DERA (deoxyribose-phosphate aldolase)
- XDH (xanthine dehydrogenase)
- NUDT1 (nudix hydrolase 1)
- GDA (guanine deaminase)
- ADA2 (adenosine deaminase 2)
- UPP2 (uridine phosphorylase 2)
- UPP1 (uridine phosphorylase 1)
- ADA (adenosine deaminase)
- ENPP4 (ectonucleotide pyrophosphatase/phosphodiesterase 4)

Identifier: GO:0034656
Synonyms: nucleobase, nucleoside and nucleotide breakdown; nucleobase, nucleoside and nucleotide catabolism; nucleobase, nucleoside and nucleotide degradation
Parent terms: is a nucleobase-containing compound catabolic process; is a small molecule catabolic process; is a nucleobase-containing small molecule metabolic process
Child terms with annotated genes: nucleoside catabolic process (13)
